Organism: Mus musculus
Source: MSigDB 2026.2.Mm, GO biological process

Members (82):
Abhd17a Abhd8 Adcy7 Atat1 Brcc3 Brcc3dc Btk Casp1 Casp4 Casr Ccdc92 Cd36 Cptp Csnk1a1 Ddx3x Dhx33 Dpp8 Dpp9 Eif2ak2 Elp6 Fam120a Fbxl2 Gbp2 Gbp5 Gkn2
Gnas Gsdmd Hspa8 Ifi207 Igtp Irgm1 Irgm2 Kcnj8 Kcnk13 Kcnk6 Lamp2 Lats1 Lats2 Map2k3 Map2k6 Map3k20 Mapk11 Mapk14 Mapk8 Marchf5 Mark4 Mavs Mefv Myd88 Nek7
Nek9 Nlrc3 Nlrp1a Nlrp1b Nlrp3 Nlrp6 Ogt Or6a2 P2rx7 Pepd Plcg2 Ppp2ca Prkd1 Ptpn22 Pycard Sirt2 Stmp1 Tlr4 Tlr6 Tlr9 Trem2 Trim11 Trim30a Trim31 Trim65
Ufl1 Usp50 Xpnpep1 Zdhhc1 Zdhhc12 Zdhhc5 Znfx1

Gene list: GOBP_INFLAMMASOME_MEDIATED_SIGNALING_PATHWAY
inflammasome-mediated signaling pathway
Exact source: GO:0141084
